Organism: Mus musculus
Source: Rat Genome Database disease ontology annotations
Evidence codes: IAGP association of genotype and phenotype; ISO sequence orthology

Genes annotated directly (2):
- Trpv4 (transient receptor potential cation channel, subfamily V, member 4): IAGP from MouseDO
- Slc17a8 (solute carrier family 17 (sodium-dependent inorganic phosphate cotransporter), member 8): IAGP from MouseDO; ISO from CTD; ISO from OMIM; 1 more

Disease: autosomal dominant nonsyndromic deafness 25
An autosomal dominant nonsyndromic deafness that is characterized by postlingual onset in the second-sixth decade of life with high frequency progressive hearing loss and has material basis in mutation in the SLC17A8 gene on chromosome 12q23.
Identifier: DOID:0110555
Synonyms: autosomal dominant deafness 25; AUTOSOMAL DOMINANT NONSYNDROMIC HEARING LOSS 25; DFNA25; SLC17A8-RELATED CONDITION
Parent terms: is a autosomal dominant nonsyndromic deafness
